# Human adenovirus 63 18.4K protein (gene: E3)

Organism: Homo sapiens
Source: Enrichr library Virus-Host PPI P-HIPSTer 2020
Set type: human proteins that interact, or are predicted to interact, with a virus or viral protein
Resource: http://phipster.org/

Genes (28):
- ARRB2 (arrestin beta 2)
- B2M (beta-2-microglobulin)
- BRCA1 (BRCA1 DNA repair associated)
- CD8A (CD8 subunit alpha)
- FN1 (fibronectin 1)
- GRB2 (growth factor receptor bound protein 2)
- HLA-A (major histocompatibility complex, class I, A)
- HLA-B (major histocompatibility complex, class I, B)
- HLA-C (major histocompatibility complex, class I, C)
- HLA-DMA (major histocompatibility complex, class II, DM alpha)
- HLA-F (major histocompatibility complex, class I, F)
- HLA-G (major histocompatibility complex, class I, G)
- HLA-H (major histocompatibility complex, class I, H (pseudogene))
- ITGA4 (integrin subunit alpha 4)
- KIR3DS1 (killer cell immunoglobulin like receptor, three Ig domains and short cytoplasmic tail 1)
- LILRB1 (leukocyte immunoglobulin like receptor B1)
- LILRB2 (leukocyte immunoglobulin like receptor B2)
- PSMD4 (proteasome 26S subunit ubiquitin receptor, non-ATPase 4)
- RAET1L (retinoic acid early transcript 1L)
- RB1 (RB transcriptional corepressor 1)
- RBL1 (RB transcriptional corepressor like 1)
- SMAD3 (SMAD family member 3)
- SRC (SRC proto-oncogene, non-receptor tyrosine kinase)
- STAT1 (signal transducer and activator of transcription 1)
- STAT3 (signal transducer and activator of transcription 3)
- ULBP1 (UL16 binding protein 1)
- ULBP2 (UL16 binding protein 2)
- VCAM1 (vascular cell adhesion molecule 1)
